branched-chain amino acid metabolic process
Homo sapiens, Harmonizome dataset GO Biological Process Annotations 2025

The chemical reactions and pathways involving amino acids containing a branched carbon skeleton, comprising isoleucine, leucine and valine. (Gene Ontology, GO_0009081)

Link: http://amigo.geneontology.org/amigo/term/GO:0009081
Set type: biological process
Association: gene-biological process associations from curated gene annotations
Measurement: association by literature curation

Genes (17):
ALDH6A1, BCAT1, BCAT2, BCKDHA, BCKDHB, BCKDK, DBT, ECHS1, HIBCH, IVD, LDHD, MCCC1, MCCC2, PCCA, PCCB, PPM1K, SLC25A44
